# HEY1 (hes related family bHLH transcription factor with YRPW motif 1)

Organism: Homo sapiens
Source: ChEA3 tissue library, pancreas
Content: genes co-expressed with the factor in samples of this tissue

Co-expressed genes (300):
RASL11B, ITGA8, TTC29, ENO1P2, AGXT2, SYT6, CA4, RGS13, PAGE4, ST8SIA2, AMHR2, DKK4, SMPX, TMEM114, CTC-447K7.1, ADRB3, UCP1, LIX1, TMEM132C, ZKSCAN7P1, STATH, RP11-810K23.10, ENPP3, MUCL1, CSN2,
NF1P1, RP11-810K23.9, SDAD1P4, CSN1S2AP, RP11-294C11.11, RP11-294C11.7, CCN3, OR4N3P, HRH3, RP11-546M4.1, TCAP, IGHVIII-20-2, RP4-718P11.1, ATP5PDP2, ANKRD26P3, PRR9, KRTAP6-2, ATP5PBP5, APCDD1, RP11-1037D22.1, NDFIP1P1, OR7E101P, PRR27, ERC2, RP11-185J20.2,
OR4N4, NF1P2, OLFM3, RBFOX1, NKD1, OR11J5P, RP11-413N13.1, RP11-545E8.1, STARD3, AC171558.1, SLC45A2, CNTNAP4, ZAP70, ASNSP6, DKK3, UBE2V1P11, CHRNA6, CTB-95D12.1, RP11-82O2.2, FGF3, DNAH9, GNAL, KRTAP21-1, ST6GALNAC3, RPS10P21,
TPM3P8, SELENBP1, FREM1, HEPN1, CTD-2233C11.3, OR11K1P, AC136352.3, APBA2, PLCZ1, GPR37, HSPA12A, RP11-495P10.4, RIMS3, LINGO1, TWIST2, RP11-290L7.3, CYP51A1P3, SLC26A10P, ODAM, C11orf98P1, NF1P9, RP11-378I6.2, LSAMP, RP11-144C9.1, CACNA2D3,
REEP1, SGCG, TTLL7, DCN, WDR86, XIRP2, COL26A1, HPS4, SULT1C4, CRYGN, RP11-1036F1.1, RPL6P2, ANP32BP3, AXIN2, LAMP5, ZNF663P, TATDN2P3, AC136896.2, CLDN5, IQCH, CDK15, LEF1, KRTAP22-2, TRDJ4, KRTAP6-3,
PRSS56, RP11-200A13.3, COL6A4P2, LIN28B, TMEM98, GATA1, GPR15, KCNJ5, GPC3, AR, PLA2G12B, BSX, ZMAT4, USP11, WNT16, PITX2, ACSS3, MEST, RNASEH1P1, APOA1, MTND5P40, COL21A1, SNCAIP, RNASEH1P2, ASPNAT,
RP11-928F19.3, NFAM1, ZMAT3, DEFB136, ANKRD20A11P, LAPTM4B, BAMBI, F2, TRHDE, TMEFF2, RP11-185O21.1, CHCHD4P2, PGBDF, RP11-315O8.1, DMRT2, RCN2, EGFLAM, NREP, NBPF20, MLLT11, HOXC5, OR2A1, GRIK4, HOXC4, AC090774.2,
KCNA10, ITM2C, TBXT, C20orf204, OSBPL6, NTM, RP11-1236K1.11, QPRT, CCDC160, SCML1, ASGR2, FMO1, FAM114A1, MACROH2A2, RP4-655L22.5, TBX3, GAL3ST4, SLN, CHL1, ZCCHC12, UNC93A, GLUL, DDAH2, CRLS1, RP11-75N20.2,
CPT1C, PROK1, RBM20, MAGED2, NUDT10, RP11-428I12.1, PON2, TSPAN6, DCPH1, PAPSS1, TMEM35A, SERPINA12, ARSL, MEP1A, PAQR8, TRIL, RP11-665E10.3, RP11-528M18.3, MBL2, SELENOP, FAM151A, ZC4H2, CTD-2218K11.3, LYPD6B, N4BP2,
SPOCK1, TRAJ58, FLRT3, ACAN, RP11-627D16.2, TENM2, RP11-11L12.2, HPX, MYOZ3, GPX5, APOA2, ROBO3, SMLR1, GYG2, FBXL7, LRCOL1, AC005178.1, RASL12, PRKCZ, HS3ST4, KCNMB4, CD24, AC009133.22, LDHB, SULT1E1,
FABP1, TEAD2, MAGED1, AGTR1, SERTM2, CTD-2265D6.2, DCX, HAND1, KLHDC8B, RP11-180I4.1, CGA, C19orf67, SASH1, CPNE6, APOM, RP11-235G24.2, UNC5C, MAF, RP11-69M1.1, EXTL2, RIPPLY1, AC092421.1, CXADR, NKAIN2, GBA3,
SLC17A3, COLGALT2, SLC51B, GAS2L2, KREMEN1, EMID1, LUM, SOAT2, MCRIP2P1, SOSTDC1, ISM1, UGT2B11, SLC2A14, TMEM47, ADGRL3, GRIA1, PCDH20, LYPD6, RP11-350D17.3, ARMC5, APOB, VTN, ADAM18, AP000567.27, CASS4
